Gene set: Thin Cortical Plate MP:0008441
Species: Mus musculus
Database: Enrichr library MGI Mammalian Phenotype Level 4 2024
Set type: genes associated with a phenotype
Resource: http://www.informatics.jax.org/

Genes (12):
- Ranbp1 (RAN binding protein 1)
- Bloc1s2 (biogenesis of lysosomal organelles complex-1, subunit 2)
- Cdk5r1 (cyclin dependent kinase 5, regulatory subunit 1)
- Mapk8ip3 (mitogen-activated protein kinase 8 interacting protein 3)
- Arx (aristaless related homeobox)
- Pcnt (pericentrin (kendrin))
- Mcph1 (microcephaly, primary autosomal recessive 1)
- Pax6 (paired box 6)
- Psen1 (presenilin 1)
- Chmp1a (charged multivesicular body protein 1A)
- Xrcc2 (X-ray repair complementing 2)
- Manf (mesencephalic astrocyte-derived neurotrophic factor)
